Disease: holoprosencephaly 5
Species: Xenopus tropicalis
Database: Alliance of Genome Resources disease annotations
Description: A holoprosencephaly that has material basis in heterozygous mutation in the ZIC2 gene on chromosome 13q32.
Identifier: DOID:0110878
Synonyms: HPE5; ZIC2-RELATED CONDITION
Parent terms: is a autosomal dominant disease; is a holoprosencephaly
Evidence codes: IEA electronic annotation

Associated genes (1):
- zic2 (Zic family member 2): implicated via orthology, IEA based on ZIC2 (Hsa), Zic2 (Mmu)
